GO0007599 hemostasis
Mus musculus, miEAA, miRWalk GO mature

microRNAs (10):
- mmu-miR-149-5p
- mmu-miR-223-3p
- mmu-miR-324-3p
- mmu-miR-362-5p
- mmu-miR-19b-3p
- mmu-miR-301b-3p
- mmu-miR-124-3p
- mmu-miR-17-5p
- mmu-miR-1a-3p
- mmu-miR-451a
